Organism: Homo sapiens
Source: ChEA3 tissue library, fibroblast
Content: genes co-expressed with the factor in samples of this tissue

Co-expressed genes (300):
BARX1, HOXC12, REPS2, STUM, MMP13, TSPAN7, ZIC5, PDZRN4, CXCL13, THBS4, COL10A1, ZFHX3, IGLV3-25, BMP8B, C11orf96, CXXC4, GSG1L, NR4A3, POU3F3, TNN, TNFSF11, TEX101, KIAA1217, EGR3, AC096553.5,
IGHV1-3, RASD1, XIRP1, ENPP7P9, OR5BE1P, SOST, RP11-629O1.3, COL6A5, SPON1, ASPN, GUCY1A1, OLFML2B, IGLV1-62, SIGLEC20P, OR1D4, CHST15, UBE2QL1, OR2I1, TGFB3, ATF3, PKNOX2, AC144838.2, UBD, SP6, RP11-154D9.1,
AC006499.5, RP11-407P15.2, ACNATP, CH17-224D4.2, NOD2, VN1R38P, LL22NC03-30E12.13, FMOD, IGLV3-1, RP11-744J10.2, TAS2R38, FOSB, FNDC1, NFATC2, HCK, RP4-666O22.3, HSPA7, TRBV6-9, BOD1P2, PNRC1, CSRNP1, IGKV1-33, RPS27AP14, GOLM1, F13A1,
TDO2, MMP11, DLL1, CYS1, ZC2HC1B, RP11-505O17.1, FMO1, IGKV1D-16, NKD2, EGFL6, TSPAN11, CCN4, STARP1, OR5M10, RP11-307N16.6, AL031601.5, IGHV4-34, FGF16, RP11-51L5.4, CEBPB, CH17-224D4.1, SP8, CSTP1, IGHV1-69-2, IGHV4-4,
RP11-432M8.5, RPL7P40, SYNDIG1, IGKV1D-42, IGKV1-12, GSC, SALL4P5, PRM2, FAM166AP4, HTRA3, ZFP36, PCDH19, RP11-466P24.5, XXBAC-BPG181B23.6, BTNL3, IGKV2D-29, IGLV3-19, RP11-432M8.7, OR10AC1, EPSTI1, IBSP, RP11-603B24.2, IGKV6D-41, AC006445.1, RNF144A,
IGHV3-13, LCN1P1, AEBP1, CASKP1, ECM2, PLCL1, SERPING1, RP11-769N21.2, AC010184.1, CCKAR, TNFAIP3, AC109344.1, GHRHR, JUN, IGHV5-51, IGHVII-46-1, PFKFB3, PTPRE, RPS14P7, AC245015.1, RP11-432M8.2, DEFA9P, GEM, IGLV8-61, LDLRAD4,
SLC24A3, SLC22A6, RP11-294C11.8, RP11-215H18.5, ISM1, ADAMTS2, SDK1, MAFB, MSX2, DISP2, LONRF3, FCGR3A, AC096579.13, SLAMF8, BPIFB3, CD74, YES1P1, U82671.8, SCT, DCANP1, CDR1, PDPN, CH507-42P11.8, TYMP, PER1,
HSPA1A, GPR101, WIPF1, OR10G3, IGLV1-44, CPXM1, JUND, DUOXA2, COX4I2, C1QB, IGHA1, GH1, CDH23, ZNF853, OR4H6P, PMEPA1, FCER1G, MRC1, HAS1, PTGDR, IRF8, SH3PXD2B, CHSY3, NR4A1, GGT5,
RP11-57B24.2, LST1, CHRDL2, GBP5, CLSTN2, CCL18, SPRR2A, OR14J1, RARRES2, AC018755.18, HLA-DRB4, RP1-161N10.1, COL6A6, TNFSF10, IGF2, C1QTNF6, MXRA5, OR10U1P, FGD5, CD86, AC073621.2, LEF1, SASH3, TPPP2, SH2D2A,
PRRX1, IL36G, FZD10, BHLHE40, IL36A, IGKV1-16, C1QA, CYP7B1, C2, SOCS3, HSPA6, ANGPTL2, MAP3K8, SLED1, FZD1, HEY2, STAT1, TSKU, SPARCL1, GS1-69O6.1, SPRR2D, KDM6B, TRAJ17, SMIM23, PAX7,
CCR1, IQCF2, KRT24, SFRP2, GARIN4, CFAP53P1, RP11-103C3.2, DDX43P1, PRDM1, GAS1, C1QC, UNC5C, NKD1, TSSK1B, C4B_2, OR5AC2, NFATC1, SKOR2, CYP11B1, IGLV2-11, AHR, LL22NC03-22A12.12, VCAM1, MMP7, TPBGL,
RAB11AP2, MTCYBP11, COL24A1, RP3-393E18.3, CEBPD, CSGALNACT1, GBP1, CX3CL1, ENPEP, HLA-F, ST8SIA2, KRT8P28, OR52X1P, RP11-485B17.9, HIVEP3, AQP2, TNFRSF6B, FOSL2, RNF19B, MYF5, OR6T1, SNX10, DUSP1, SELP, GBP2

Transcription factor: LHX8 (LIM homeobox 8)
